Marburg virus - Musoke, Kenya, 1980 VP40 (gene: VP40)
Homo sapiens, Enrichr library Virus-Host PPI P-HIPSTer 2020

Set type: human proteins that interact, or are predicted to interact, with a virus or viral protein
Resource: http://phipster.org/

Genes (9):
- YWHAQ (tyrosine 3-monooxygenase/tryptophan 5-monooxygenase activation protein theta)
- YWHAG (tyrosine 3-monooxygenase/tryptophan 5-monooxygenase activation protein gamma)
- GRB2 (growth factor receptor bound protein 2)
- YWHAB (tyrosine 3-monooxygenase/tryptophan 5-monooxygenase activation protein beta)
- YWHAH (tyrosine 3-monooxygenase/tryptophan 5-monooxygenase activation protein eta)
- YWHAZ (tyrosine 3-monooxygenase/tryptophan 5-monooxygenase activation protein zeta)
- SRC (SRC proto-oncogene, non-receptor tyrosine kinase)
- YWHAE (tyrosine 3-monooxygenase/tryptophan 5-monooxygenase activation protein epsilon)
- SFN (stratifin)
